KCNK18 (Homo sapiens): relations recorded in MSigDB transcription factor motif sets

KCNK18 has its expression controlled by ATF3; CUX1; FOXA2; HNF1A; LEF1; NKX2-1.